Relations of Homo sapiens ZNRD2 in curated interaction databases, through Pathway Commons

ZNRD2 interacts with ABCF3 (BioGRID) [PMID 33961781]; ACTN2 (IntAct/BioGRID) [PMID 25910212]; AP1G2 (BioGRID) [PMID 33961781]; AP3S1 (BioGRID) [PMID 22863883]; ARAF (BioGRID) [PMID 33961781]; ARAP3 (BioGRID) [PMID 33961781]; ARHGAP35 (BioGRID) [PMID 33961781]; ARHGAP36 (IntAct/BioGRID) [PMID 32203420]; ARHGEF1 (BioGRID) [PMID 33961781]; ARHGEF39 (IntAct/BioGRID) [PMID 28514442, 33961781]; ARHGEF5 (BioGRID) [PMID 33961781]; ARMCX5 (BioGRID) [PMID 33961781]; ATAD3B (BioGRID) [PMID 33961781]; ATAT1 (IntAct/BioGRID) [PMID 28514442, 33961781]; ATP6V1B2 (BioGRID) [PMID 22939629]; ATP6V1F (BioGRID) [PMID 22939629]; AURKA (BioGRID) [PMID 22939629]; AURKB (BioGRID) [PMID 33961781]; BBS10 (IntAct/BioGRID) [PMID 28514442, 33961781]; BOP1 (BioGRID) [PMID 33961781]; C2CD6 (IntAct/BioGRID/HPRD) [PMID 16189514]; CABLES2 (IntAct/BioGRID) [PMID 28514442, 33961781]; CAMSAP3 (IntAct/BioGRID) [PMID 28514442, 33961781]; CCDC33 (IntAct/BioGRID/HPRD) [PMID 16189514]; CCDC85B (IntAct/BioGRID) [PMID 28514442, 33961781].
ZNRD2 interacts with CCDC85C (IntAct/BioGRID) [PMID 28514442]; CCNF (BioGRID) [PMID 36114006]; CCNH (IntAct/BioGRID/HPRD) [PMID 16189514, 21516116, 25416956]; CCP110 (BioGRID) [PMID 22261722, 33961781]; CCT2 (IntAct/BioGRID) [PMID 25416956, 32296183]; CCT3 (IntAct/BioGRID/HPRD) [PMID 16189514, 32296183]; CCT4 (BioGRID) [PMID 35271311]; CCT5 (IntAct/BioGRID/HPRD) [PMID 16189514, 22939629, 25416956, 32296183, 35271311]; CCT6A (BioGRID) [PMID 35271311]; CCT7 (IntAct/BioGRID/HPRD) [PMID 11591653, 25416956, 31515488, 32296183, 35271311]; CDC20 (IntAct/BioGRID) [PMID 28514442, 33961781]; CDC42BPG (BioGRID) [PMID 33961781]; CEP78 (BioGRID) [PMID 33961781]; CFAP410 (BioGRID) [PMID 33961781]; CFTR (IntAct) [PMID 36012204]; CHTF18 (BioGRID) [PMID 33961781]; CIAPIN1 (BioGRID) [PMID 22939629]; CKAP2 (BioGRID) [PMID 35271311]; CMAS (BioGRID) [PMID 33961781]; CTC1 (BioGRID) [PMID 33961781]; CTU1 (BioGRID) [PMID 33961781]; CUL3 (BioGRID) [PMID 35563538]; CYLD (BioGRID) [PMID 27591049]; CYTH1 (BioGRID) [PMID 33961781]; CYTH2 (BioGRID) [PMID 33961781].
ZNRD2 interacts with DCAF10 (BioGRID) [PMID 33961781]; DCD (IntAct) [PMID 17353931]; DDB2 (IntAct/BioGRID) [PMID 28514442, 33961781]; DDX23 (BioGRID) [PMID 33961781]; DDX28 (IntAct/BioGRID) [PMID 28514442, 33961781]; DENND6A (BioGRID) [PMID 33961781]; DHX40 (BioGRID) [PMID 33961781]; DIP2A (IntAct/BioGRID) [PMID 28514442, 33961781]; DIP2B (BioGRID) [PMID 33961781]; DMXL1 (BioGRID) [PMID 33961781]; DNAH14 (IntAct/BioGRID) [PMID 28514442, 33961781]; DNAJC11 (BioGRID) [PMID 33961781]; DNM1 (BioGRID) [PMID 33961781]; DNM2 (BioGRID) [PMID 33961781]; DOK2 (IntAct/BioGRID) [PMID 17353931]; DPH1 (IntAct/BioGRID) [PMID 28514442, 33961781]; DSG1 (IntAct/BioGRID) [PMID 17353931]; DSP (IntAct) [PMID 17353931]; DTL (IntAct/BioGRID) [PMID 28514442, 33961781]; DUSP11 (BioGRID) [PMID 33961781]; DUSP5 (BioGRID) [PMID 33961781]; EGLN3 (IntAct/BioGRID) [PMID 26972000]; EIF2A (IntAct/BioGRID) [PMID 28514442, 33961781]; EIF3L (IntAct) [PMID 17353931]; ELP1 (BioGRID) [PMID 33961781].
ZNRD2 interacts with ELP3 (IntAct/BioGRID) [PMID 28514442, 33961781]; EML3 (IntAct/BioGRID) [PMID 28514442, 33961781]; ENDOG (IntAct/BioGRID) [PMID 28514442, 33961781]; ENDOV (BioGRID) [PMID 33961781]; ESR1 (IntAct/BioGRID) [PMID 31527615]; FAM120A (IntAct/BioGRID) [PMID 28514442, 33961781]; FBXL6 (BioGRID) [PMID 33961781]; FBXO7 (BioGRID) [PMID 33961781]; FLII (IntAct/BioGRID) [PMID 28514442, 33961781]; FNDC11 (IntAct/BioGRID/HPRD) [PMID 16189514]; FRMD5 (BioGRID) [PMID 33961781]; FXR2 (IntAct/BioGRID/HPRD) [PMID 16189514]; FYTTD1 (IntAct/BioGRID) [PMID 28514442, 33961781]; GATAD2A (BioGRID) [PMID 33961781]; GEMIN5 (IntAct/BioGRID) [PMID 28514442, 33961781]; GSK3B (BioGRID) [PMID 33961781]; GTF2F1 (IntAct/BioGRID) [PMID 28514442, 33961781]; HDAC2 (BioGRID) [PMID 35271311]; HELZ2 (BioGRID) [PMID 33961781]; HERC2 (IntAct/BioGRID) [PMID 22261722, 28514442, 33961781]; HLA-B (IntAct) [PMID 17353931]; HNF4A (BIND) [PMID 14988562]; HNRNPL (IntAct) [PMID 17353931]; HROB (IntAct/BioGRID) [PMID 28514442, 33961781]; HSPA5 (BioGRID) [PMID 36042349].
ZNRD2 interacts with HTRA2 (BioGRID) [PMID 33961781]; ICE2 (IntAct/BioGRID) [PMID 28514442]; IL16 (BioGRID/HPRD) [PMID 16189514]; INAVA (BioGRID) [PMID 33961781]; INCA1 (IntAct/BioGRID) [PMID 32296183]; IQGAP3 (BioGRID) [PMID 33961781]; ITFG1 (BioGRID) [PMID 25437307]; KIF20A (IntAct/BioGRID) [PMID 26496610]; KLHL26 (IntAct/BioGRID) [PMID 28514442, 33961781]; KNSTRN (IntAct/BioGRID) [PMID 28514442, 33961781]; KRBA1 (IntAct/BioGRID) [PMID 28514442, 33961781]; LAGE3 (BioGRID) [PMID 22939629]; LARP7 (BioGRID) [PMID 29845934]; LLGL2 (BioGRID) [PMID 33961781]; LRRC7 (IntAct/BioGRID) [PMID 17353931]; LSM11 (IntAct/BioGRID) [PMID 28514442, 33961781]; MAP7 (IntAct/BioGRID) [PMID 28514442, 33961781]; MAP7D1 (IntAct/BioGRID) [PMID 28514442, 33961781]; MAPK6 (IntAct/BioGRID) [PMID 26972000]; MAX (BIND) [PMID 12808131]; MGA (BioGRID) [PMID 33961781]; MIDN (BioGRID) [PMID 33961781]; MINK1 (BioGRID) [PMID 33961781]; MPP7 (BioGRID) [PMID 33961781]; MTA2 (BioGRID) [PMID 33961781].
ZNRD2 interacts with MTA3 (BioGRID) [PMID 33961781]; MTG1 (IntAct/BioGRID) [PMID 28514442, 33961781]; MYEF2 (IntAct/BioGRID) [PMID 26496610]; MYO15B (BioGRID) [PMID 16189514]; MYO1D (IntAct/BioGRID) [PMID 28514442, 33961781]; MYO9A (BioGRID) [PMID 33961781]; MYO9B (BioGRID) [PMID 33961781]; NDUFA9 (BioGRID) [PMID 33961781]; NEDD1 (IntAct/BioGRID) [PMID 28514442, 33961781]; NEURL4 (IntAct/BioGRID) [PMID 22261722, 29426014, 33961781]; NIT1 (IntAct/BioGRID) [PMID 28514442, 33961781]; NME6 (BioGRID) [PMID 21988832]; NOC2L (BioGRID) [PMID 33961781]; NOC4L (IntAct/BioGRID/HPRD) [PMID 16189514]; NPHP4 (IntAct/BioGRID) [PMID 28514442, 33961781]; NSUN5 (BioGRID) [PMID 33961781]; NUCB2 (BioGRID) [PMID 26344197]; OAT (IntAct) [PMID 17353931]; OPRD1 (BioGRID) [PMID 28388416]; OSBPL5 (BioGRID) [PMID 33961781]; OXSR1 (BioGRID) [PMID 33961781]; PAICS (BioGRID) [PMID 22939629]; PAPOLG (BioGRID) [PMID 33961781]; PARP14 (BioGRID) [PMID 33961781]; PER1 (IntAct/BioGRID) [PMID 28514442, 33961781].
ZNRD2 interacts with PI4K2B (IntAct/BioGRID) [PMID 28514442, 33961781]; PIAS2 (IntAct/BioGRID) [PMID 32296183]; PIF1 (IntAct/BioGRID) [PMID 28514442, 33961781]; PKN3 (IntAct/BioGRID) [PMID 28514442, 33961781]; PLCD3 (BioGRID) [PMID 33961781]; PLD2 (BioGRID) [PMID 33961781]; PLEK2 (BioGRID) [PMID 33961781]; PLEKHA5 (IntAct/BioGRID) [PMID 28514442, 33961781]; PMS1 (BioGRID) [PMID 33961781]; POC1A (IntAct/BioGRID) [PMID 28514442, 33961781]; PPP1R13B (IntAct/BioGRID) [PMID 28514442, 33961781]; PRDX5 (BioGRID) [PMID 22939629]; PRKN (BioGRID) [PMID 35256949]; PRMT1 (IntAct/BioGRID) [PMID 17353931]; PRR14L (BioGRID) [PMID 33961781]; PTBP1 (HPRD) [PMID 16713569]; PTBP2 (HPRD) [PMID 16713569]; PTBP3 (BioGRID) [PMID 33961781]; PTOV1 (BioGRID) [PMID 33961781]; PUSL1 (IntAct/BioGRID) [PMID 28514442, 33961781]; QRICH2 (IntAct/BioGRID) [PMID 17353931]; RAD17 (BioGRID) [PMID 33961781]; RAD50 (BioGRID) [PMID 33961781]; RAF1 (BioGRID) [PMID 33961781]; RANBP9 (BioGRID) [PMID 34383978, 35833506].
ZNRD2 interacts with RAPGEF2 (BioGRID) [PMID 25332235]; RAPGEF6 (IntAct/BioGRID) [PMID 28514442, 33961781]; RBBP7 (BioGRID) [PMID 37689310]; RECQL4 (BioGRID) [PMID 33961781]; RELCH (IntAct/BioGRID) [PMID 28514442, 33961781]; RFC3 (BioGRID) [PMID 33961781]; RGL3 (BioGRID) [PMID 33961781]; RIGI (BioGRID) [PMID 32513696]; RIN1 (BioGRID) [PMID 33961781]; RIPK4 (BioGRID) [PMID 26972000]; RNF115 (HPRD) [PMID 11591653]; RNF166 (BioGRID) [PMID 26186194]; RNF4 (IntAct/BioGRID) [PMID 32296183]; RPL23 (IntAct/BioGRID) [PMID 28514442, 33961781]; RPS11 (BioGRID) [PMID 33961781]; RPS27A (BioGRID) [PMID 22939629]; RPS4X (IntAct/BioGRID) [PMID 28514442, 33961781]; RPS4Y1 (BioGRID) [PMID 33961781]; RPS4Y2 (BioGRID) [PMID 33961781]; RPUSD3 (IntAct/BioGRID) [PMID 28514442, 33961781]; RPUSD4 (IntAct/BioGRID) [PMID 28514442, 33961781]; RTEL1 (IntAct/BioGRID) [PMID 28514442, 33961781]; RUVBL2 (IntAct/BioGRID) [PMID 17353931, 26344197]; S100A9 (BioGRID) [PMID 22939629]; SBF1 (IntAct/BioGRID) [PMID 28514442, 33961781].
ZNRD2 interacts with SEC24A (BioGRID) [PMID 22939629]; SENP5 (IntAct/BioGRID) [PMID 28514442, 33961781]; SETX (BioGRID) [PMID 33961781]; SF3B3 (BioGRID) [PMID 26344197]; SH3GLB1 (IntAct) [PMID 20562859]; SH3RF2 (BioGRID) [PMID 33961781]; SHKBP1 (BioGRID) [PMID 33961781]; SLFN5 (BioGRID) [PMID 33961781]; SLTM (IntAct/BioGRID) [PMID 28514442]; SMARCAL1 (BioGRID) [PMID 33961781]; SMC2 (BioGRID) [PMID 22863883]; SMC4 (BioGRID) [PMID 22863883, 33961781]; SMCR8 (IntAct/BioGRID) [PMID 28514442, 33961781]; SNAPC5 (IntAct/BioGRID) [PMID 25416956]; SNCG (BioGRID) [PMID 22939629]; SNX33 (IntAct/BioGRID) [PMID 28514442, 33961781]; SPATS2 (IntAct/BioGRID) [PMID 28514442, 33961781]; SRXN1 (BioGRID) [PMID 22939629]; STAM (BioGRID) [PMID 22939629]; STAT3 (BioGRID) [PMID 21988832]; STAT6 (BioGRID) [PMID 22939629]; STIP1 (BioGRID) [PMID 22939629]; STMN1 (BioGRID) [PMID 22939629]; STMN2 (BioGRID) [PMID 22939629]; SUGT1 (BioGRID) [PMID 22939629].
ZNRD2 interacts with SULT1A1 (BioGRID) [PMID 22939629]; SUMO1 (BioGRID) [PMID 22939629]; SUMO1P1 (IntAct/BioGRID) [PMID 25416956]; SUMO2 (BioGRID) [PMID 22939629]; SUPT3H (IntAct/BioGRID) [PMID 28514442, 33961781]; TACC3 (BioGRID) [PMID 22939629]; TAF1 (BIND) [PMID 12808131]; TAGLN2 (BioGRID) [PMID 22939629]; TANC1 (BioGRID) [PMID 33961781]; TASOR (IntAct/BioGRID) [PMID 28514442]; TBCA (BioGRID) [PMID 22939629]; TBCCD1 (IntAct/BioGRID) [PMID 28514442, 33961781]; TBP (BioGRID) [PMID 33961781]; TES (BioGRID) [PMID 22939629]; THADA (BioGRID) [PMID 22939629]; TIGD5 (IntAct/BioGRID) [PMID 28514442, 33961781]; TKFC (BioGRID) [PMID 33961781]; TKT (BioGRID) [PMID 22939629]; TLE3 (BioGRID) [PMID 22939629]; TNIP2 (IntAct/BioGRID) [PMID 28514442, 33961781]; TNK1 (BioGRID) [PMID 33961781]; TNKS (IntAct/BioGRID) [PMID 28514442, 33961781]; TNKS2 (IntAct/BioGRID) [PMID 28514442, 33961781]; TPD52L2 (BioGRID) [PMID 22939629]; TRAF3IP3 (IntAct/BioGRID) [PMID 25416956].
ZNRD2 interacts with TRAPPC6A (IntAct/BioGRID/HPRD) [PMID 16189514]; TRIM33 (BioGRID) [PMID 33961781]; TRIM7 (BioGRID) [PMID 33961781]; TRIP6 (BioGRID) [PMID 22939629]; TRMT2A (BioGRID) [PMID 33961781]; TRMT61A (BioGRID) [PMID 33961781]; TTC1 (BioGRID) [PMID 22939629]; TTC9C (BioGRID) [PMID 22939629]; TTF2 (BioGRID) [PMID 33961781]; TTLL12 (BioGRID) [PMID 22939629]; TUBB6 (BioGRID) [PMID 22939629]; TXN (BioGRID) [PMID 22939629]; TYMS (BioGRID) [PMID 22939629]; UBA52 (BioGRID) [PMID 22939629]; UBB (BioGRID) [PMID 22939629]; UBC (BioGRID) [PMID 22939629, 34642328]; UBE2B (BioGRID) [PMID 22939629]; UBE2C (BioGRID) [PMID 22939629]; UBE2D1 (BioGRID) [PMID 22939629]; UBE2D2 (BioGRID) [PMID 22939629]; UBE2I (BioGRID) [PMID 32296183]; UBE2V1 (BioGRID) [PMID 22939629]; UBE2V2 (BioGRID) [PMID 22939629]; UBE4B (BioGRID) [PMID 22939629]; UBL7 (BioGRID) [PMID 22939629].
ZNRD2 interacts with UBQLN1 (BioGRID) [PMID 22939629]; UBQLN2 (BioGRID) [PMID 22939629]; UBXN1 (BioGRID) [PMID 22939629]; UBXN7 (BioGRID) [PMID 22939629]; UCHL3 (BioGRID) [PMID 22939629]; UCKL1 (BioGRID) [PMID 33961781]; UFC1 (BioGRID) [PMID 22939629]; UFL1 (BioGRID) [PMID 32807901]; USP34 (BioGRID) [PMID 22939629]; USP9X (BioGRID) [PMID 22939629]; UTP4 (BioGRID) [PMID 33961781]; VPS26A (BioGRID) [PMID 22939629]; VPS4B (BioGRID) [PMID 22939629]; VTA1 (IntAct/BioGRID/HPRD) [PMID 16189514]; WDR7 (BioGRID) [PMID 33961781]; WDR76 (IntAct/BioGRID) [PMID 28514442, 33961781]; WDR77 (BioGRID) [PMID 28977470]; WRAP73 (BioGRID) [PMID 26186194]; ZBTB21 (IntAct/BioGRID) [PMID 28514442]; ZC3H3 (IntAct/BioGRID) [PMID 28514442, 33961781]; ZMYM5 (IntAct/BioGRID) [PMID 32296183]; ZPR1 (BioGRID) [PMID 22939629]; ZRANB1 (BioGRID) [PMID 33853758, 35944360]; ZRANB2 (BioGRID) [PMID 22939629]; ZYX (BioGRID) [PMID 22939629].